Organism: Mus musculus
Source: miEAA, NPInter mature

microRNAs (7):
mmu-miR-6361 mmu-miR-6410 mmu-miR-6413 mmu-miR-296-5p mmu-miR-24-3p mmu-miR-5124b mmu-miR-6369

microRNA set: NONMMUG016348
